# phosphatidylinositol kinase activity (GO:0052742)

Organism: Danio rerio
Source: FishEnrichr library GO Molecular Function 2018
Set type: genes annotated to a Gene Ontology molecular function

Genes (15):
- pi4k2a (phosphatidylinositol 4-kinase type 2 alpha)
- pi4k2b (phosphatidylinositol 4-kinase type 2 beta)
- pi4kaa (phosphatidylinositol 4-kinase, catalytic, alpha a)
- pi4kab (phosphatidylinositol 4-kinase, catalytic, alpha b)
- pi4kb (phosphatidylinositol 4-kinase, catalytic, beta)
- pik3c2a (phosphatidylinositol-4-phosphate 3-kinase, catalytic subunit type 2 alpha)
- pik3c2b (phosphatidylinositol-4-phosphate 3-kinase, catalytic subunit type 2 beta)
- pik3c2g (phosphatidylinositol-4-phosphate 3-kinase catalytic subunit type 2 gamma)
- pik3c3 (phosphatidylinositol 3-kinase, catalytic subunit type 3)
- pik3ca (phosphatidylinositol-4,5-bisphosphate 3-kinase, catalytic subunit alpha)
- pik3cb (phosphatidylinositol-4,5-bisphosphate 3-kinase, catalytic subunit beta)
- pik3cd (phosphatidylinositol-4,5-bisphosphate 3-kinase, catalytic subunit delta)
- pik3cg (phosphatidylinositol-4,5-bisphosphate 3-kinase, catalytic subunit gamma)
- si:rp71-17i16
- zgc:158659 (zgc:158659)
